Organism: Rattus norvegicus
Source: Rat Genome Database Pathway Ontology annotations
Evidence codes: ISO sequence orthology

Genes annotated directly: ISO from SMPDB (27):
- Cyp4f18 (cytochrome P450, family 4, subfamily f, polypeptide 18)
- Lta4h (leukotriene A4 hydrolase)
- Alox15b (arachidonate 15-lipoxygenase, type B)
- Ephx2 (epoxide hydrolase 2)
- Cyp2e1 (cytochrome P450, family 2, subfamily e, polypeptide 1)
- Tbxas1 (thromboxane A synthase 1)
- Ptgs1 (prostaglandin-endoperoxide synthase 1)
- Cyp2c79 (cytochrome P450, family 2, subfamily c, polypeptide 79)
- Cyp2b3 (cytochrome P450, family 2, subfamily b, polypeptide 3)
- Alox15 (arachidonate 15-lipoxygenase)
- Prxl2b (peroxiredoxin like 2B)
- Akr1c3 (aldo-keto reductase family 1, member C3)
- Ggt1 (gamma-glutamyltransferase 1)
- Ptgis (prostaglandin I2 synthase)
- Pla2g4b (phospholipase A2 group IVB)
- Alox12 (arachidonate 12-lipoxygenase, 12S type)
- Ptgds (prostaglandin D2 synthase)
- Cbr1 (carbonyl reductase 1)
- Cyp4f6 (cytochrome P450, family 4, subfamily f, polypeptide 6)
- Ltc4s (leukotriene C4 synthase)
- Alox12b (arachidonate 12-lipoxygenase, 12R type)
- Cyp2j4 (cytochrome P450, family 2, subfamily j, polypeptide 4)
- Gpx1 (glutathione peroxidase 1)
- Alox5 (arachidonate 5-lipoxygenase)
- Ptgs2 (prostaglandin-endoperoxide synthase 2)
- Cyp2u1 (cytochrome P450, family 2, subfamily u, polypeptide 1)
- Ptges (prostaglandin E synthase)

Pathway: sodium salicylate pharmacodynamics pathway
The pathway of salicylic acid-target interaction and of the biochemical or physiological responses to drug. Sodium salicylate is used as an analgesic and antipyretic. Genetic variations can cause differences in the response of the organism to the drug.
Identifier: PW:0002462
Parent terms: is a sodium salicylate drug pathway
